phosphorelay signal transduction system
Candida dubliniensis CD36, Gene Ontology annotations

A conserved series of molecular signals found in prokaryotes and eukaryotes; involves autophosphorylation of a histidine kinase and the transfer of the phosphate group to an aspartate that then acts as a phospho-donor to response regulator proteins.

Identifier: GO:0000160
Synonyms: histidyl-aspartyl phosphorelay
Parent terms: is a intracellular signal transduction
Aspect: biological process
Evidence codes: IEA electronic annotation

Genes annotated directly: acts upstream of or within, IEA (8):
- NIK1 (Nik1p)
- SSK1 (mitogen-activated protein kinase kinase kinase)
- YPD1 (Ypd1p)
- SRR1 (Srr1p)
- CHK1 (Chk1p)
- RIM15 (protein kinase)
- SLN1 (Sln1p)
- SKN7 (kinase-regulated stress-responsive transcription factor)
